# Death effector domain

Organism: Homo sapiens
Source: Harmonizome dataset InterPro Predicted Protein Domain Annotations
Set type: protein domain
Association: protein-protein domain associations by sequence similarity to domain signatures
Measurement: association by computational motif search

Genes (7):
- CFLAR (CASP8 and FADD like apoptosis regulator)
- DEDD2 (death effector domain containing 2)
- DEDD (death effector domain containing)
- CASP8 (caspase 8)
- FADD (Fas associated via death domain)
- CASP10 (caspase 10)
- PEA15 (proliferation and apoptosis adaptor protein 15)

Link: https://www.ebi.ac.uk/interpro/entry/IPR001875
